# L-cell: GCG, PYY and 5-HT Release

Organism: Homo sapiens
Source: Enrichr library Elsevier Pathway Collection
Set type: genes taking part in a curated pathway
Resource: http://www.transgene.ru/disease-pathways/

Genes (23):
- FFAR1 (free fatty acid receptor 1)
- FFAR3 (free fatty acid receptor 3)
- GCG (glucagon)
- GNAI1 (G protein subunit alpha i1)
- LPAR5 (lysophosphatidic acid receptor 5)
- TAS1R2 (taste 1 receptor member 2)
- GNAS (GNAS complex locus)
- SLC5A1 (solute carrier family 5 member 1)
- PLCB2 (phospholipase C beta 2)
- FFAR4 (free fatty acid receptor 4)
- TAS1R3 (taste 1 receptor member 3)
- GNA11 (G protein subunit alpha 11)
- DPP4 (dipeptidyl peptidase 4)
- CASR (calcium sensing receptor)
- PCSK1 (proprotein convertase subtilisin/kexin type 1)
- ITPR1 (inositol 1,4,5-trisphosphate receptor type 1)
- GPR119 (G protein-coupled receptor 119)
- FFAR2 (free fatty acid receptor 2)
- GPBAR1 (G protein-coupled bile acid receptor 1)
- PCSK2 (proprotein convertase subtilisin/kexin type 2)
- GNAQ (G protein subunit alpha q)
- PYY (peptide YY)
- GNAT3 (G protein subunit alpha transducin 3)
